Organism: Homo sapiens
Source: ChEA3 tissue library, endocrine glands
Content: genes co-expressed with the factor in samples of this tissue

Co-expressed genes (300):
RLIM, RBM15, MAPK6P3, TYRO3P, KLHL11, CHD1, PTAR1, UHRF2, HNRNPA1P68, MAGEA3, ZNF800, GCNT7, NUFIP2, FBXO32, RALGAPA1P1, PAQR3, BACH1, MARK2P8, FEM1C, GNA13, TRPC4, NOTCH2, ZNF460, ADAM17, PHB1P12,
SRFBP1, CBX5P1, ZBTB11, RP11-393I2.2, CTD-2540L5.9, ADAM20, FRYL, PWWP2A, SLC19A2, ZSWIM6, AHR, H1-4, RP4-814D15.1, RAB8B, RP11-18B3.2, HIF1A, PDHA1P1, PPP1R12A, RAD17P2, ZBED6, CELF1, CBL, NPAT, RP11-235P11.1, NBPF19,
ARHGAP5, CCNT1, MAPK6, MFAP3, CTBP2P8, OSBPL8, LCORL, AC002075.3, SPAG9, RP11-156P1.2, MMP16, POLR3D, RP11-225N10.3, RBM27, PEAK1, NOTCH2NLA, MBNL1, ZNF644, RP11-406H23.5, ZBTB10, DYRK3, B3GNT5, COX6A1P2, FHIP1A, CLDND1,
AC092881.1, LTN1, MID1, MTND5P26, MKLN1, RP11-529H22.1, CRYZP1, RP1-224A6.8, TAF4B, RASAL2, LIN7C, REV3L, FOXD1, RPRD1B, USP37, FTH1P15, HMGB1P14, RP11-272L13.4, SMG1, USP24, EPHA5, ENTPD7, RELL1, MTND4P32, FNDC3B,
LPIN2, TMPRSS15, RP11-59E19.3, PAICSP1, PPP1R15B, FERMT2, RLF, TAS2R18P, HIVEP2, BAGE2, ELL, ZBTB34, RNF175, RP11-160A9.3, RP11-201O14.1, ZNF695, MAGEA2, SMCR8, CTDSPL2, NUP153, RP11-157K17.5, ANO3, ZNF441, RP11-1070B7.3, CTD-2522E6.4,
RNF169, RBM12, ZNF35, SLC4A7, MYSM1, RP11-575G13.2, RCOR1, ZBTB6, RP11-767N6.2, ADAM20P3, SIRT1, AL109923.1, UBA6, PTBP3, MEX3B, CPD, MTCYBP32, MAGEC2, RP11-123C21.3, ADAM21, RP11-680G24.4, TMPPE, HNRNPA1P29, SP4, NUP98,
SPTY2D1, GJA1P1, ZNF281, TTI1, RP11-447G11.1, REST, USP36, ZNF8-ERVK3-1, POLHP1, RP11-63K6.1, ZNF670, ELL2, CSAG2, LYST, H2BC17, WDR36, AC092641.2, MORC3, LIN54, ZNF473, H2AC11, COQ10BP2, ADNP2, HECA, SMURF1,
ZNF146, MAGEA2B, RELT, ZNF654, CLTC, ARL5B, SMCHD1, TUT7, OMG, PANK3, YOD1, RIMBP3C, RP11-474L11.5, ZSCAN20, UBE4A, HBP1, RP11-950K24.2, POU5F1P5, CCDC18, SOCS4, NCR3LG1, ZMYND19P1, GNG12, EGFL6, GEM,
SLC39A14, TATDN1P1, GAPVD1, AGFG1, H1-2, KPNA4, RBM48P1, NUP58, CCNH, SEC24A, MTATP6P19, RP11-75A9.3, H2AC16, TIPARP, IFRD1, TNPO1, RPS20P15, AC002400.1, KITLG, BRWD3, SRP72P2, SLC7A5P2, OCLM, H2BP1, SKIL,
FAT1, ZNF586, NFIL3, ATP2B1, RP11-192M23.1, PPP1R3C, UBR4, RP11-30H9.1, SMG1P3, SEMA3C, ZNF292, ARIH1, ANKRD17, GPR3, ZNF878, TNFSF9, EMC1, BRAF, H2BC5, RTTN, RP11-95I19.2, PCDH10, URB2, DDX18P1, PTGS2,
MTCO2P19, DHX8, RP11-397P13.6, TMED7-TICAM2, CD70, SUCLA2P2, RP11-673D15.9, NAP1L4P1, RBM24, RP11-123N4.4, DNTTIP2, RP11-114M5.1, RPL21P121, DPYD, AC073052.1, LBP, LAMP2, H3C7, RP11-74D7.1, RP11-451F14.1, ERBIN, FOXN2, FAM241A, VENTXP3, BAG4,
HNRNPA1P49, PUM1, TRIML1, YES1, KLHL15, DIS3, DDX6, RP11-665C16.1, TSC22D2, GPNMB, RASSF8, AL022344.2, RNGTTP1, SPIRE1, H2BC12L, MAGEA12, FERP1, MAGEA1, H2AC15, TAS2R50, SPMIP2, RP5-1049G16.4, NEMP1, ETF1, RPL23AP30

Transcription factor: ZNF805 (zinc finger protein 805)
